Organism: Candida dubliniensis CD36
Source: Gene Ontology annotations
Aspect: biological process
Evidence codes: IEA electronic annotation

Genes annotated directly: acts upstream of or within, IEA (4):
- CD36_22490 (phosphatidylinositol-3-/phosphoinositide 5-phosphatase)
- FAB1 (1-phosphatidylinositol-3-phosphate 5-kinase)
- MSS4 (1-phosphatidylinositol-4-phosphate 5-kinase)
- PLD1 (phospholipase D)

GO term: phosphatidylinositol metabolic process
The chemical reactions and pathways involving phosphatidylinositol, any glycophospholipid in which a sn-glycerol 3-phosphate residue is esterified to the 1-hydroxyl group of 1D-myo-inositol.
Identifier: GO:0046488
Synonyms: phosphatidylinositol metabolism; phosphoinositide metabolic process; phosphoinositide metabolism; PtdIns metabolic process; PtdIns metabolism
Parent terms: is a glycerophospholipid metabolic process
